Organism: Homo sapiens
Source: miEAA, NPInter mature

microRNAs (9):
hsa-miR-1275, hsa-miR-3153, hsa-miR-3156-5p, hsa-miR-3161, hsa-miR-383-5p, hsa-miR-548u, hsa-miR-589-3p, hsa-miR-625-3p, hsa-miR-92a-2-5p

microRNA set: ZNF501
